GO term: RNA-DNA hybrid ribonuclease activity
Species: Mus musculus
Database: Gene Ontology annotations
Description: Catalysis of the endonucleolytic cleavage of RNA in RNA-DNA hybrids to 5'-phosphomonoesters.
Identifier: GO:0004523
Synonyms: calf thymus ribonuclease H activity; ribonuclease H activity; RNase H activity
Parent terms: is a RNA endonuclease activity producing 5'-phosphomonoesters, hydrolytic mechanism
Aspect: molecular function
Evidence codes: IBA biological aspect of ancestor; IDA direct assay; IEA electronic annotation; ISO sequence orthology; ISS sequence or structural similarity

Genes annotated directly (4):
- Rnaseh1 (ribonuclease H1): enables, IDA PMID:15831789; IEA; IBA; ISO; 1 more
- Fen1 (flap structure specific endonuclease 1): enables, IBA; ISO
- Nynrin (NYN domain and retroviral integrase containing): enables, IEA
- Rnaseh2a (ribonuclease H2, large subunit): enables, IEA; ISS; IBA; ISO

Complexes and other annotated entities (1):
- RNase H2 complex: enables, IDA PMID:19923215
